# carbohydrate phosphorylation

Organism: Xenopus tropicalis
Source: Gene Ontology annotations
Aspect: biological process
Evidence codes: IEA electronic annotation

The process of introducing a phosphate group into a carbohydrate, any organic compound based on the general formula Cx(H2O)y.

Genes annotated directly (3):
- rbks (ribokinase): acts upstream of or within, IEA
- galk2 (galactokinase 2): acts upstream of or within, IEA
- galk1 (galactokinase 1): acts upstream of or within, IEA

Identifier: GO:0046835
Parent terms: is a carbohydrate metabolic process; is a phosphorylation
